Organism: Saccharomyces cerevisiae
Source: YeastEnrichr library GO Biological Process 2018
Set type: genes annotated to a Gene Ontology biological process

Genes (20):
- SNF5 (Snf5p)
- ASF1 (nucleosome assembly factor ASF1)
- SFH1 (Sfh1p)
- HTL1 (Htl1p)
- RSC2 (Rsc2p)
- RSC30 (Rsc30p)
- RSC58 (Rsc58p)
- RSC1 (RSC subunit protein RSC1)
- ARP7 (Arp7p)
- LDB7 (Ldb7p)
- RSC4 (Rsc4p)
- NAP1 (histone chaperone NAP1)
- ARP9 (Arp9p)
- RTT102 (Rtt102p)
- STH1 (RSC chromatin remodeling complex ATPase subunit STH1)
- RSC3 (Rsc3p)
- RSC9 (Rsc9p)
- RSC8 (Rsc8p)
- NPL6 (Npl6p)
- RSC6 (Rsc6p)

Gene set: nucleosome disassembly (GO:0006337)
